Panel: Bardet Biedl syndrome
Species: Homo sapiens
Database: PanelApp Australia gene panels (green: diagnostic grade; amber: borderline; red: low evidence)
Description: This panel was developed and is maintained by VCGS and is a consensus panel used by RMH. Bardet Biedl syndrome is a multisystem ciliopathy characterised by a combination of obesity, pigmentary retinopathy, post-axial polydactyly, polycystic kidneys, hypogenitalism, and learning disabilities. Many ciliopathies present with overlapping features, please refer to the Ciliopathy panel if broader spectrum of conditions are being considered.
Parent terms: is a Dysmorphic and congenital abnormality syndromes

Genes on the panel (27):
- BBS2 (Bardet-Biedl syndrome 2): green, (biallelic; Bardet-Biedl syndrome 2, MIM# 615981) PMID:11567139 PMID:16823392
- BBIP1 (BBSome interacting protein 1): green, (biallelic; Bardet-Biedl syndrome 18, MIM#615995) PMID:24026985 PMID:32055034
- BBS10 (Bardet-Biedl syndrome 10): green, (biallelic; Bardet-Biedl syndrome 10, MIM# 615987) PMID:16582908 PMID:19252258
- ALMS1 (ALMS1 centrosome and basal body associated protein): green, (biallelic; Alstrom syndrome, MIM# 203800)
- LZTFL1 (leucine zipper transcription factor like 1): green, (biallelic; Bardet-Biedl syndrome 17 (MIM#615994)) PMID:22510444 PMID:23692385
- BBS4 (Bardet-Biedl syndrome 4): green, (biallelic; Bardet-Biedl syndrome 4, MIM#615982; MONDO:0014433) PMID:12016587 PMID:11381270
- BBS7 (Bardet-Biedl syndrome 7): green, (biallelic; Bardet-Biedl syndrome 7, MIM# 615984; MONDO:0014435) PMID:12567324 PMID:21937992
- CEP290 (centrosomal protein 290): green, (biallelic; Bardet-Biedl syndrome 14, MIM# 615991) PMID:18327255 PMID:20690115
- WDPCP (WD repeat containing planar cell polarity effector): red, (biallelic; Bardet-Biedl syndrome 15, MIM# 615992) PMID:20671153 PMID:25427950
- MKKS (MKKS centrosomal shuttling protein): green, (biallelic; Bardet-Biedl syndrome 6 (MIM#605231)) PMID:10973251
- BBS12 (Bardet-Biedl syndrome 12): green, (biallelic; Bardet-Biedl syndrome 12, MIM# 615989) PMID:19797195 PMID:29633607
- MKS1 (MKS transition zone complex subunit 1): green, (biallelic; Bardet-Biedl syndrome 13, MIM# 615990; MONDO:0014441) PMID:18327255 PMID:24608809
- TTC8 (tetratricopeptide repeat domain 8): green, (biallelic; Bardet-Biedl syndrome 8, MIM# 615985) PMID:14520415 PMID:19797195
- CEP164 (centrosomal protein 164): green, (biallelic; Bardet-Biedl syndrome) PMID:34132027 PMID:34013113
- BBS9 (Bardet-Biedl syndrome 9): green, (biallelic; Bardet-Biedl syndrome 9, MIM#615986; MONDO:0014437) PMID:16380913 PMID:22353939
- BBS1 (Bardet-Biedl syndrome 1): green, (biallelic; Bardet-Biedl syndrome 1, MIM# 209900) PMID:20177705
- SCAPER (S-phase cyclin A associated protein in the ER): green, (biallelic; Intellectual developmental disorder and retinitis pigmentosa, OMIM #618195; Bardet-Biedl syndrome) PMID:30723319 PMID:28794130
- IFT57 (intraflagellar transport 57): amber, (biallelic; Bardet-Bield syndrome; ciliopathy - MONDO:0005308)
- CEP19 (centrosomal protein 19): red, (biallelic; Bardet Biedl syndrome) PMID:29127258 PMID:24268657
- TRIM32 (tripartite motif containing 32): red, (biallelic; Bardet-Biedl syndrome 11, MIM# 615988) PMID:16606853
- IFT27 (intraflagellar transport 27): green, (biallelic; Bardet-Biedl syndrome 19, MIM#615996) PMID:24488770 PMID:30761183
- BBS5 (Bardet-Biedl syndrome 5): green, (biallelic; Bardet-Biedl syndrome 5, MIM#615983; MONDO:0014434) PMID:19252258 PMID:15137946
- SDCCAG8 (SHH signaling and ciliogenesis regulator SDCCAG8): green, (biallelic; Bardet-Biedl syndrome 16, MIM# 615993; MONDO:0014444) PMID:20835237 PMID:22626039
- CFAP418 (cilia and flagella associated protein 418): amber, (biallelic; Bardet-Biedl syndrome 21, MIM#617406) PMID:27008867 PMID:26854863
- IFT172 (intraflagellar transport 172): green, (biallelic; Bardet-Biedl syndrome 20, MIM# 619471) PMID:30761183 PMID:26763875
- ARL6 (ARF like GTPase 6): green, (biallelic; Bardet-Biedl syndrome 3, MIM# 600151) PMID:15258860 PMID:32361989
- IFT74 (intraflagellar transport 74): green, (biallelic; Bardet-Biedl syndrome 20, MIM# 617119) PMID:27486776 PMID:32144365
